SOX30 (SRY-box transcription factor 30)
Homo sapiens, ChEA3 tissue library, lung

Content: genes co-expressed with the factor in samples of this tissue

Co-expressed genes (300):
MTND2P11 ST13P14 RP13-977E11.1 FGF3 RP4-614C10.3 PRSS58 OR4A46P RP3-492P14.2 OR4C9P CH507-236L23.4 VN1R70P EXTL2P1 CTD-2564P9.3 FAM90A6P RP11-603B13.1 AC007115.3 RP11-983G14.2 OR52E6 RP11-775A1.2 RP11-127H13.1 CTC-235G5.2 AC063976.1 AC079776.6 RP11-335L23.2 BSNDP4
RP4-555N2.4 USP17L18 CSHL1 OR5L2 RP11-382F24.1 EEF1DP8 AC012075.1 RP11-589F4.2 IGHEP1 CCNB2P1 RAB42P1 ACTRT1 RP11-983G14.5 OR4A43P RP11-60C6.3 AC062016.3 AC006022.4 CRYAA RP11-61D1.3 SETP15 AC073135.2 RP11-659P15.2 SAPCD2P4 OR11H6 AP001425.14
FAF2P1 C7orf33 RP11-296C13.1 MTND4P34 OR4C14P SCGB1D1 RP11-278L15.3 TRIM43CP MMP26 RP11-810K23.10 TACC1P1 ANKRD26P2 ZNF285CP OR4A18P SPMIP7 KRTAP12-2 KRTAP4-6 OR9A1P RP1-272E8.2 CCDC166 MRGPRX4 CLDN17 VN1R96P OR6B2 RP11-59E19.3
OR11H4 OR9L1P RP11-68L18.2 RP11-449H3.1 RP11-521C20.1 RP11-314A15.2 PTCD2P2 RAC1P8 LL0XNC01-221F2.2 RP11-158N24.1 OR2M5 TUBA3GP MTCYBP29 PPP1R26P4 CTC-344H19.6 OR2M4 ANHX TGM7 SPPL2C ICE2P2 MTND5P23 SLITRK2 OR1G1 UGT2B26P AC018634.9
OR10A2 SSU72L2 RP3-347M6.2 OR4V1P CTC-209L16.1 UBTFL5 ASNSP6 POM121L8P APOOP4 RP11-368M16.10 RP5-996D20.3 FAM47C RESP18 RP11-651J20.1 RPSAP32 SEPHS1P6 AC111200.7 CICP18 RP11-614F17.1 OR11K2P MGAT2P2 MYCLP2 RP3-468B3.4 RP11-638L3.2 DUX4L20
DUX4L22 DUX4L23 DUX4L24 IFNWP18 RP11-107P7.2 RP11-282M16.1 RP11-641C17.4 RP13-359K18.1 OR8A3P RP11-216F5.1 PHB1P17 RP11-366N18.2 OR5M8 RP11-399D15.1 AC004837.3 CENPUP1 FAM166AP1 CTD-2350C19.5 NENFP3 TUBBP11 OR4A50P GPRASP3P1 OR7E121P UGT2B25P HNRNPCP9
CYP11B2 FAM47B RP11-463J7.1 RP11-123G9.1 AC092646.1 GHC-602D8.2 TRPC7 RAET1M FNDC3CP RP11-646J21.7 PGAM3P RP11-321E2.8 OR51B2 OR52M2P RP11-278L15.4 CTD-2336H13.1 RP11-323K10.1 PRM1 MTCYBP15 OSBPL9P4 TNP2 RP11-813N20.2 AF003529.2 CLDN25 RP11-56P9.11
NMNAT1P2 CEACAM18 RP11-769N21.2 RP1-37N7.6 ZNF648 OR1X5P RP11-554D14.1 RP11-172C16.5 IGHV3-57 AC016907.2 RP11-386I14.2 OR5AQ1P Z84721.4 RP11-119H12.3 SIGLEC28P EIF4EBP2P3 MTND5P18 AGGF1P4 GCSHP1 AC092170.1 AKR7A2P1 REXO1L5P OR2Y1 MTND1P31 OR4G1P
RP11-670N15.2 CTAGE14P TRIM60P19 CDK2AP2P3 RP11-820K3.4 PVALEF RP11-500M10.1 OR6C74 NKX6-3 OR52H1 OR51A6P AC003682.17 CTD-2343P13.1 LRIT1 RP11-1360M22.2 CNN2P8 LARP7P4 PMPCAP1 AC010153.3 RP11-438N5.4 IFNNP OR10AG1 OR5B17 BRD7P5 SPEM2
RP11-613G13.1 RP11-307E17.9 BTN1A1 RP11-529P9.1 YRDCP3 NEK4P3 RP11-267M23.6 RP11-485C11.1 FTH1P27 TMEM196 HM190170.1 RP11-707M1.9 MTCO1P8 SNX18P14 CER1 OR9G1 FAM90A27P RP11-810K23.6 KCNK4 SLC38A8 TMCO5A RP1-300I2.2 OR5M9 RP11-216M21.4 RP11-81M19.1
STIP1P3 NAP1L4P2 RIT2 RP11-432M8.16 IL22RA2 AC004062.2 RP11-126O22.4 LARP1BP3 RP11-54P19.1 CTB-49A3.1 SOD2P1 PDYN OR5H5P MTCYBP8 RP11-536C10.20 OR4D7P RP11-392L5.2 OR6C5P GAPDHP37 RP11-232D9.2 RP11-643A5.1 MTHFD2P6 RP11-377H23.1 MAGEA7P RPL7P60
RNASEH2B SALL4P2 EXOGP1 GOLGA6B GLRA2 RBPJL SLC4A9 ARHGAP42P3 RP11-188P8.3 RP11-149F8.3 MTND3P5 RP11-161N3.3 FAM90A5 DRD5P2 FAM90A14 DUX4L35 AC000362.1 SNRPCP19 CKAP2P1 CICP11 OR4E1 RP11-756D7.1 IGHV3-42 ZNF971P RP11-703P11.1
